Organism: Canis lupus familiaris
Source: Gene Ontology annotations
Aspect: biological process
Evidence codes: IEA electronic annotation

Genes annotated directly (2):
- NFKBIZ (NFKB inhibitor zeta): involved in, IEA
- NOTCH1 (notch receptor 1): involved in, IEA

Further genes annotated to more specific terms (1):
- SOX9 (SRY-box transcription factor 9)

GO term: homeostasis of number of cells within a tissue
Any biological process involved in the maintenance of the steady-state number of cells within a population of cells in a tissue.
Identifier: GO:0048873
Parent terms: is a tissue homeostasis; is a homeostasis of number of cells
Child terms with annotated genes: regulation of cell proliferation involved in tissue homeostasis (1)
